microRNA set: SRGN
Species: Homo sapiens
Database: miEAA, miRTarBase mature

microRNAs (12):
hsa-miR-181a-5p, hsa-miR-181b-5p, hsa-miR-181c-5p, hsa-miR-181d-5p, hsa-miR-26b-5p, hsa-miR-3116, hsa-miR-4317, hsa-miR-4761-5p, hsa-miR-6514-3p, hsa-miR-661, hsa-miR-6894-3p, hsa-miR-7978
